GO term: intracellular glucose homeostasis
Species: Dictyostelium discoideum
Database: Gene Ontology annotations
Description: A homeostatic process involved in the maintenance of a steady state level of glucose within a cell.
Identifier: GO:0001678
Synonyms: cell glucose homeostasis; cellular glucose homeostasis
Parent terms: is a glucose homeostasis; is a intracellular chemical homeostasis
Child terms with annotated genes: cellular response to glucose stimulus (3)
Aspect: biological process
Evidence codes: IBA biological aspect of ancestor; IMP mutant phenotype

Genes annotated directly (2):
- ctnA (component of the counting factor complex): involved in, IMP PMID:15643062
- DDB_G0268786 (hypothetical protein): involved in, IBA

Further genes annotated to more specific terms (3):
- fhbB (hypothetical protein)
- DDB_G0271904 (phosphoenolpyruvate carboxykinase)
- fhbA (hypothetical protein)
